# FISCHER-ZIRNSAK PROGEROID SYNDROME

Organism: Homo sapiens
Source: Rat Genome Database disease ontology annotations
Evidence codes: IAGP association of genotype and phenotype

This disease is an autosomal recessive disorder characterized by congenital generalized lipodystrophy, progressive progeroid appearance, and congenital cataracts.

Genes annotated directly (1):
- SUPT7L (SPT7 like, STAGA complex subunit gamma): IAGP from ClinVar; IAGP from OMIM

Identifier: DOID:9009324
Synonyms: FZPS
Parent terms: is a congenital generalized lipodystrophy; is a progeroid syndrome; is a cataract
